heterophilic cell-cell adhesion
Sus scrofa, Gene Ontology annotations

The attachment of an adhesion molecule in one cell to a nonidentical adhesion molecule in an adjacent cell.

Identifier: GO:0007157
Parent terms: is a cell-cell adhesion
Aspect: biological process
Evidence codes: IBA biological aspect of ancestor; IEA electronic annotation; ISS sequence or structural similarity

Genes annotated directly (3):
- CD6 (CD6 molecule): involved in, IBA; IEA
- JAML (junction adhesion molecule like): involved in, IBA; IEA
- NECTIN1 (nectin cell adhesion molecule 1): involved in, ISS; IBA

Genes annotated directly: involved in, IBA (20):
AMIGO1 AMIGO2 AMIGO3 CCDC141 CEACAM18 CRB1 CRB2 IGSF23 K7GLG1 LSAMP NECTIN3 NECTIN4 NEGR1 NTM OPCML PVR SCARF1 SCARF2 SELE SELP

Genes annotated directly: involved in, IEA (10):
ALCAM, CADM1, CXADR, DCHS1, FAT4, GRID2, ITGAL, NLGN1, UMOD, VCAM1
